Organism: Homo sapiens
Source: Probes & Drugs

Targets (7):
- P2RX7 (purinergic receptor P2X 7): cellular pActivity 5.2
- TMPRSS4 (transmembrane serine protease 4): biochemical pActivity 4.89
- HT1: biochemical pActivity 5.17
- LMGT2: biochemical pActivity 5.17
- P2RX1 (purinergic receptor P2X 1): cellular pActivity 7.04
- P2RX4 (purinergic receptor P2X 4): cellular pActivity 6.27
- SLC2A1 (solute carrier family 2 member 1): biochemical pActivity 5.18

Compound: MMV665807
